negative regulation of mesenchymal cell proliferation
Bos taurus, Gene Ontology annotations

Any process that decreases the frequency, rate or extent of mesenchymal cell proliferation. A mesenchymal cell is a cell that normally gives rise to other cells that are organized as three-dimensional masses, rather than sheets.

Identifier: GO:0072201
Parent terms: is a negative regulation of cell population proliferation; is a regulation of mesenchymal cell proliferation
Regulates: negatively regulates mesenchymal cell proliferation
Child terms with annotated genes: negative regulation of mesenchymal cell proliferation involved in ureter development (1); negative regulation of mesenchymal cell proliferation involved in lung development (1)
Aspect: biological process
Evidence codes: IEA electronic annotation; ISS sequence or structural similarity

Genes annotated directly (2):
- WNT5A (Wnt family member 5A): involved in, ISS; IEA
- CTNNBIP1 (catenin beta interacting protein 1): involved in, IEA

Further genes annotated to more specific terms (2):
BMP4, NFIB
